GO term: fatty acid elongation, polyunsaturated fatty acid
Species: Caenorhabditis elegans
Database: Gene Ontology annotations
Description: Elongation of a fatty acid chain into which two or more C-C double bonds have been introduced.
Identifier: GO:0034626
Parent terms: is a fatty acid elongation, unsaturated fatty acid
Aspect: biological process
Evidence codes: IBA biological aspect of ancestor

Genes annotated directly: involved in, IBA (9):
elo-9, elo-7, elo-1, elo-6, elo-8, elo-3, elo-4, elo-5, elo-2
